# endodermal cell differentiation (GO:0035987)

Organism: Rattus norvegicus
Source: miEAA, GO Annotations indirect mature

microRNAs (8):
- rno-let-7d-3p
- rno-miR-125a-5p
- rno-miR-132-3p
- rno-miR-19b-3p
- rno-miR-290
- rno-miR-29b-3p
- rno-miR-338-3p
- rno-miR-664-3p
